Organism: Homo sapiens
Source: Probes & Drugs

Targets (4):
- TDP1 (tyrosyl-DNA phosphodiesterase 1): biochemical pActivity 5.5
- MAPT (microtubule associated protein tau): biochemical pActivity 5.25
- SMN1 (survival of motor neuron 1, telomeric): biochemical pActivity 5.4
- TP53 (tumor protein p53): biochemical pActivity 5.1

Compound: PD230442
